PMC6938365-pone.0226733.s019.txt--POU5F1 POU5F1
Homo sapiens, Enrichr library Rummagene transcription factors

Study: PMC6938365
Set type: gene sets mined from supplementary tables of open-access papers
Resource: https://rummagene.com/

Genes (26):
- ADK (adenosine kinase)
- AJAP1 (adherens junctions associated protein 1)
- B3GALT5 (beta-1,3-galactosyltransferase 5)
- CDC42EP3 (CDC42 effector protein 3)
- CDH12 (cadherin 12)
- CDH13 (cadherin 13)
- CPNE4 (copine 4)
- CRTAC1 (cartilage acidic protein 1)
- DAPK1 (death associated protein kinase 1)
- EFTUD2 (elongation factor Tu GTP binding domain containing 2)
- FAT1 (FAT atypical cadherin 1)
- GABRA5 (gamma-aminobutyric acid type A receptor subunit alpha5)
- GPC3 (glypican 3)
- KLHL14 (kelch like family member 14)
- LRIG1 (leucine rich repeats and immunoglobulin like domains 1)
- MTUS2 (microtubule associated scaffold protein 2)
- NR4A3 (nuclear receptor subfamily 4 group A member 3)
- NRIP1 (nuclear receptor interacting protein 1)
- NTM (neurotrimin)
- PIP5K1B (phosphatidylinositol-4-phosphate 5-kinase type 1 beta)
- PTPRD (protein tyrosine phosphatase receptor type D)
- PTPRN2 (protein tyrosine phosphatase receptor type N2)
- SLC2A13 (solute carrier family 2 member 13)
- SMARCA2 (SWI/SNF related BAF chromatin remodeling complex subunit ATPase 2)
- SNTG2 (syntrophin gamma 2)
- TUT1 (terminal uridylyl transferase 1, U6 snRNA-specific)
